Organism: Homo sapiens
Source: Orphanet rare diseases and associated genes

Associated genes (2):
- NPPA (natriuretic peptide A): disease-causing germline mutation(s), PMID:23275345
- SCN5A (sodium voltage-gated channel alpha subunit 5): disease-causing germline mutation(s), PMID:12522116

Disease: Isolated atrial standstill
A rare cardiac rhythm disease characterized by a transient or permanent absence of electrical and mechanical atrial activity. Electrocardiographic findings include bradycardia, ectopic supraventricular rhythms, lack of atrial excitability and absent P waves.
Identifier: ORPHA:1344
Parent terms: is a Familial restrictive cardiomyopathy; is a Genetic cardiac rhythm disease
